ZNF10 (zinc finger protein 10)
Homo sapiens, ChIP-Atlas target genes

Method: ChIP-seq peaks within 1 kb of the transcription start site, averaged over public experiments; at most 1,000 genes are listed

Genes ranked by mean peak score (1000):
PFDN1, ZNF668, ZNF646, LOC112694756, TICRR, TSC22D4, ACIN1, TUBG2, UVRAG, SLC30A10, DAB2, RUFY1, TNFAIP8, GABPB2, RPA3, CPEB4, STAT2, PAGR1, ZNF385A, RNF115, POLR3C, PRKCG, PSMA5, ARFGEF3, SMC1A,
RIBC1, DHDDS, IRGM, MARCHF6, PAWR, SNRPA, ACTMAP, CDC14A, GRHL3, TTC13, SPAG1, SPHK2, RPL18, OGT, CSNK1A1, SEC61G, AGPAT4, TOMM20, TNFSF13, RPS6, NPAS4, UTP6, AGBL3, TVP23B, RAB5B,
KDM4B, NEK2, AP3B1, EEIG2, MCTS1, CCKBR, PAN2, MAML1, STAT6, EVL, ZFP1, SMARCC2, PTGES, PMF1-BGLAP, PMF1, CHMP6, FGD4, CREM, PARP1, SEPTIN9, LARS1, ATXN1, NABP1, GOT2, SSBP1,
F11R, E4F1, IQSEC3, MRPL53, PDGFRL, F12, CPN2, THAP5, DNAJB9, ZNF714, RNF10, POLR2J3, TFCP2, SLC46A3, NTN3, RNF126, C6orf118, ACP6, SEC14L5, CMTM6, SPECC1, RABGAP1L, ANKRD13C, NID1, NR4A1,
HMCN1, PDE6B, ZGRF1, LARP7, LOC101927572, CCDC57, ALKBH6, SIRT2, NFKBIB, ENPP4, CLIC5, EBNA1BP2, CFAP57, SLC11A2, SLC41A2, ISG20, MTRNR2L2, USP1, SIRT5, PMVK, GOT1, PNP, ENDOG, CREB3L2, TENT5C,
PROSER3, HSPB6, FHAD1, SCARB1, XKR7, PPP1R3B, EPRS1, TMEM186, PMM2, ZNF292, RPP25, PCNA, CCNG1, DOHH, FAAP24, CEP89, BTN3A3, JUP, ZMYM5, ITSN1, CRYZL1, PHB1, KAAG1, DCDC2, ZNF229,
SV2C, GTF2H4, HOXB7, DCLRE1B, AP4B1, ZFP30, PAXBP1, GMEB1, MTMR4, NDUFA5, ZNF460, LETM2, TADA1, FZD3, CHRNA9, DYRK1B, H2BC26, H2AC25, PERP, ZNF512B, ASB6, CSTB, NT5DC3, CDS2, OSBPL7,
MAPK8IP3, TVP23C, METTL1, EEF1AKMT3, PDCD11, ATP5MK, THAP10, MGST1, LRRC49, DSN1, ADAMTS13, GOSR2, AP1G1, FBXO32, KDM4A, PEAK1, HMG20A, SCGN, MICA, CASP7, FLAD1, DYNC1LI1, CHLSN, SELENOH, NR2F1,
SCRN3, PDIA3, CIRSR, RFC1, ENSA, KLHL20, THAP1, PSMB5, NOP16, HIGD2A, HTR5A, TM9SF4, IVNS1ABP, UTP15, ANKRA2, TTC7A, MCFD2, ERCC3, HOXA9, EEF2K, GGT1, OSBPL8, ARHGAP24, ZNF829, ZNF568,
QRICH1, RBM45, B4GALT3, FHDC1, SOAT1, GPANK1, CSNK2B, PDE12, RDM1, BRINP2, PIGP, STT3B, MTRNR2L8, ILF2, STIM2, ATXN7L2, CAPS2, BRWD1, VMAC, NDUFA11, ZBTB35, NDEL1, BCAR3, CCDC61, DPP8,
SYNRG, ODAD1, DSTN, BFSP1, TNIK, GFI1, PLD6, DENND4A, RPS19, LOC102723996, ICOSLG, KIAA1217, PDZRN3, ARHGAP35, EVI5, MBLAC1, PROSER1, NHLRC3, WDR55, RAMAC, POLA2, SCAF4, DROSHA, C5orf22, PAK4,
PADI2, ZNF543, BCAP29, ZDHHC2, MAD2L2, NOLC1, NUFIP2, CDH7, CNOT2, RREB1, BCL2L12, MFN2, SPSB4, RBMS1, RIF1, COQ9, CIAPIN1, LYRM1, DCUN1D3, TARBP2, CAMSAP2, ILF3, SPOP, GPHRB, RLF,
TSPAN12, WDPCP, PILRA, MDH1, ARFGEF2, ZNF362, ACAD9, SEC61A1, SLC35A4, APBB3, HIBCH, VARS1, TDRD7, FBXL19, TMEM101, TSLIG3C, ZNF655, TRMO, GBA1, KDM3A, CCDC97, MCM10, RNF139, TMPRSS2, LYPLA2,
RELCH, PIGN, RPP21, TRMT5, SLC38A6, MT1X, LAMC1, AGPAT5, MTF2, SPNS2, TFPT, PRPF31, RMI2, ITGB3BP, ELOVL1, EFCAB7, WDR13, CZIB, SCG3, CYP2J2, LRP10, GPR146, CDK12, ANXA11, TREX1,
NICN1, ZNF233, BAX, TLCD2, ZCCHC7, DCAKD, OXGR1, GOLGB1, EML5, SNUPN, POLE3, C9orf43, RNF166, CTU2, TJAP1, RBM42, C17orf75, MYO6, GTPBP3, ANO8, IKZF5, ACADSB, REEP6, PCSK4, H2AZ2,
SLC12A2, ZFHX2, TMTC2, PRSS22, PAF1, GABARAPL1, ALDH18A1, TMEM218, TMEM170A, CDC73, SLC25A36, DGKZ, PUS10, PEX13, NBPF1, CSNK2A1, GTF2H2C_2, MED26, EBP, ATP5MC2, DYNLT2B, PAMR1, TBPL1, NUDT1, MRM2,
OXSR1, ZNF92, RNF125, KCTD11, OXNAD1, GTF2H2, DPH3, COPS7A, ANXA2R, NUP153, ANAPC11, ALYREF, ZNF571, ZNF540, DNASE1, PDCD2L, CCDC167, PHLPP2, ATF6B, RASSF5, TM2D1, TCHP, DCTD, TCEA2, SRCAP,
SAMD4B, LOC730183, FICD, SLC24A1, OTULINL, INTS14, ZNF438, TLN1, CREB3, FBXO27, ZSCAN22, DHRS4, ZNF160, UBR4, PPME1, LIN37, C2CD3, ZFYVE16, NR1D1, HIGD2B, BBS4, ZNF343, LRP6, RNF19B, RNF103,
NUP155, FSD1L, IL6, ITFG2, RGL1, ARPC5, NHERF1, CCDC169-SOHLH2, CCDC169, HEMK2, RET, PRR3, ZNF285, TUBA1C, SMG5, GNAI3, NFKBIL1, MAST4, ATP6V1G2, DNAJB12, RUSC1, CALCOCO1, SLC25A51, FBXW4, MRPL27,
EME1, SNAP47, JMJD4, ZNF213, SYNJ2BP-COX16, SYNJ2BP, FAM86B2, ELSPBP1, DRC8, NRTN, CAPN7, SREBF1, UBE2Q1, TUSC2, TMBIM6, PEMT, MAP2K5, MRPS21, DNAJC25-GNG10, DNAJC25, CMAS, ZNF83, PDP2, ABCA3, SLC19A2,
CEBPG, ZNF672, OSTM1, VPS13C, PIEZO2, ITGA9, ATP5MC3, IQCH, GSAP, AAGAB, WASHC2C, EPHX4, EFEMP2, JAKMIP2, H4C15, H4C14, ZMPSTE24, TUBD1, RTN4, RPS6KB1, CXorf58, SPINT2, HOXC4, CENPE, ABCA7,
SCNN1B, POLR2I, AKAP8, PAFAH2, NUDT18, PIAS1, AHDC1, PRPF18, GSN, TMEM259, N4BP1, CHMP7, WDR59, CAT, PDZD2, DDX41, MCF2L, ZNF790, TDRKH, KCTD7, RPL27, POLB, MYO1D, TICAM1, DPP9,
HOXB4, HACD2, CIBAR1, ADK, NOAZFP, TMEM63A, CHCHD3, SASS6, RBBP5, BORCS7, LGMN, HDAC4, DTX2, TTF2, RGS9, PTGES3, VPS33A, GTF2H2C, CUL4B, CGA, TUSC3, TTC3, ARHGAP5, PHF5A, OTUB1,
ACO2, ZNF566, NTAN1, ZCWPW1, MEPCE, PRCP, EFCAB14, DDIAS, ZBTB17, YARS2, WDR7, OAS2, NRN1L, GIMD1, USP44, STAM2, PRRC2B, LSMEM1, TMBIM1, NDUFS6, EDC3, CWC25, VPS33B, CARD9, SLC35E2B,
CALM1, ZNF737, PYGM, HEXA, ZNF133, TRMT44, RPS26, ACOX3, ZNF420, SCYL3, ZNF567, URGCP, UBE2D4, PARP2, NEBL, ZNF287, POLR3A, WDR81, ASB8, TNC, SEPTIN11, DACT1, UBXN6, STX16, PDE8A,
WHR1, SELL, NEIL2, DXO, DLGAP5, P4HA3, HAGH, GRN, FAHD1, CDKN2D, ANKHD1-EIF4EBP3, ANKHD1, SRP9, SOD2, FAM199X, EIF4G2, ACAT2, NUP54, BBS1, CDC27, FOXN1, USP4, SEMA4B, SEC62, FBXW9,
AVPI1, NIP7, IPO9, COG8, TTN, PRPSAP2, OSR2, PGAP1, PRRC2A, MORC3, BLOC1S1, SLC39A14, LIN54, EIF4EBP2, DUSP14, DMXL1, DYNLRB2, CATSPERG, TXLNG, RWDD1, CYP2S1, CCDC88A, ZNF503, ANAPC5, RRN3,
H4C3, SF3A3, ECE1, ZNF765-ZNF761, ZNF765, GCDH, FLII, PRR19, PAFAH1B3, GDI1, AP3S2, STX4, LRRC10B, VPS29, RAD9B, VWA7, TNFRSF12A, RTTN, PRPF8, PGGT1B, ISCA1, HEXIM1, ARAF, ABCG4, TRIP4,
RABEP2, MORN3, ZC3H15, RAB11FIP2, DDX46, ARHGAP33, POLR1B, MC1R, EXOC2, CUTA, CPPED1, RAD50, KCTD2, ATP5PD, PIK3CA, ACBD7, ZNF429, POLL, DPCD, ATP6V0E1, PRDM4, PIP5KL1, NCEH1, GPR137, CDC7,
C15orf61, ATG101, ZNF674, PIGM, NRARP, IFRD2, ESR2, COX16, CCDC174, ZNF529, ZNF383, TTC1, KDM5C, TNFRSF21, ABCF1, MVK, ISYNA1, HIPK1, DTD2, TMEM242, RFXAP, LAMP1, C11orf65, ATG5, CFAP410,
NDUFB7, HNRNPC, SPDYE14, SPDYE10, DTNBP1, ZSCAN30, SLC16A13, SUPV3L1, SLC25A14, RASGRP3, BTBD10, ATP9A, UBN2, SDR39U1, PINK1, ME1, KANSL1, DNAJC18, B3GALNT2, MAX, GSTA4, ZNHIT6, ZNF200, IGFL4, CCAR2,
TARS3, PSMA1, PDE3B, HINT3, DMKN, ZNF527, TBL3, RNF19A, NDUFS7, TSFM, SKAP2, MEGF10, ZNF181, TBX3, ZKSCAN8, SLC25A37, ZNF780A, WDR70, RCAN1, LRBA, LCLAT1, FHIP1B, CHD5, RBM34, EPB41,
EFCAB13, ZSCAN25, SPAG9, SLC36A1, FANCD2, C2CD5, WDR4, TUT1, RASSF2, MPND, LSP1, FUT1, CCDC43, B3GAT3, WDFY1, RARS1, EGLN2, SMPDL3A, NDUFS3, KBTBD4, CENPF, ZSCAN31, SLC2A11, RNF220, RSPH4A,
PSMG1, PDK2, IKBIP, CCNT1, APAF1, TLK1, POLR2L, POFUT3, DEDD, CNIH3, CDKN2A, TRIM68, HRCT1, GLDN, GAB1, MRPL38, HES4, HAUS4, THNSL1, STK40, HNRNPD, TLE3, NUF2, PHAF1, POLR3D,
JMJD1C, TTI2, TNPO3, SARM1, TMED10, SYNGR4, RAB11A, MPC2, DCAF6, DBT, CA11, SLC25A16, NUCB1, EXOSC8, SLC25A11, RNF167, NUBP1, MKRN1, GNE, QNG1, MYL6B, GLS, CADM4, TEX19, SFSWAP,
RAB37, DNAJC3, CCR7, TMCC3, SRSF11, REEP2, PDE7A, LRFN2, CCAR1, BLM, MTG1, CA7, ABTB3, UBR2, GCNT2, ZNF607, SMN2, SMN1, PRPF40A, ARL6IP6, GPR37, DHPS, CFAP298-TCP10L, CFAP298, ZFP69B,
PSMD3, PIK3C2A, C19orf53, SPRY1, CYSTM1, PAX6, AP3M1, RNF187, IFNAR1, CHKB, PLEKHA4, MZF1, ZNF773, SH2B1, IQGAP3, FNTB, COQ8B, ANKRD36B, WFDC2, JMJD8, DYNC2I2, DDX50, WDR26, STRAP, SMAD3,
CNPY3, KLHL27, HECTD1, YAF2, NAGK, CDK7, GPX1, ADPRS, WDR74, SMG7, SAXO2, RAD51AP1, EFL1, FERRY3, SIN3A, ORC4, MBD5, MRPS11, MRPL46, ABCC6, SENP2, PRKN, PACRG, DNAJC27, CPLANE1,
CDR2, RPA2, MRPL33, ETV4, CHEK1, USP16, MAGOHB, SMIM8, SETDB2, PAPOLA, MAPT, LRRC40, CMKLR2, DMRTA1, CNIH4, CCDC146, SAV1, PRRG2, NOSIP, IQGAP2, ENAH, DCLRE1C, CNN3, FUS, AJUBA,
SDHAF3, RBPJ, MRPL4, TOMM40, THRAP3, KLHDC10, CDC50A, AP2A1, PINX1, MAK16, HEATR1, GPSM2, FANCL, ALDOA, DNAJC22, ZSWIM7, TTC19, SRD5A3, PIGF, IPO11, HACL2, CRIPT, CMSS1, ABHD2, TSHZ2
